# PMC9763427-41598 2022 24790 MOESM4 ESM.xlsx-Up cAMP And Down Antigest-Unnamed 5

Organism: Homo sapiens
Source: Enrichr library Rummagene signatures
Set type: gene sets mined from supplementary tables of open-access papers
Resource: https://rummagene.com/

Labelled up (73):
- DCN (decorin)
- ST7 (suppression of tumorigenicity 7)
- FBLN2 (fibulin 2)
- GSDMD (gasdermin D)
- HMCN2 (hemicentin 2)
- CH25H (cholesterol 25-hydroxylase)
- NDUFV2 (NADH:ubiquinone oxidoreductase core subunit V2)
- CHPF2 (chondroitin polymerizing factor 2)
- TTC7A (tetratricopeptide repeat domain 7A)
- SGIP1 (SH3GL interacting endocytic adaptor 1)
- ADCK5 (aarF domain containing kinase 5)
- KIAA0930 (KIAA0930)
- ASAH1 (N-acylsphingosine amidohydrolase 1)
- CD70 (CD70 molecule)
- NDRG1 (N-myc downstream regulated 1)
- AGRN (agrin)
- DIO3 (iodothyronine deiodinase 3)
- ATP6V0C (ATPase H+ transporting V0 subunit c)
- RALGDS (ral guanine nucleotide dissociation stimulator)
- NPY1R (neuropeptide Y receptor Y1)
- PITX1 (paired like homeodomain 1)
- RAB7B (RAB7B, member RAS oncogene family)
- SLC25A37 (solute carrier family 25 member 37)
- MTUS1 (microtubule associated scaffold protein 1)
- BMP1 (bone morphogenetic protein 1)
- GRID2IP (Grid2 interacting protein)
- TECR (trans-2,3-enoyl-CoA reductase)
- NPTXR (neuronal pentraxin receptor)
- MED15 (mediator complex subunit 15)
- EDEM2 (ER degradation enhancing alpha-mannosidase like protein 2)
- SLC35F6 (solute carrier family 35 member F6)
- TLCD1 (TLC domain containing 1)
- SPG7 (SPG7 matrix AAA peptidase subunit, paraplegin)
- MACROH2A1 (macroH2A.1 histone)
- SEMA3F (semaphorin 3F)
- EVA1C (eva-1 homolog C)
- RASSF6 (Ras association domain family member 6)
- P2RX7 (purinergic receptor P2X 7)
- PSD4 (pleckstrin and Sec7 domain containing 4)
- ARHGEF3 (Rho guanine nucleotide exchange factor 3)
- TMEM218 (transmembrane protein 218)
- CDT1 (chromatin licensing and DNA replication factor 1)
- SLC12A4 (solute carrier family 12 member 4)
- NUP214 (nucleoporin 214)
- PSTPIP1 (proline-serine-threonine phosphatase interacting protein 1)
- DNMBP (dynamin binding protein)
- HEG1 (heart development protein with EGF like domains 1)
- MAOA (monoamine oxidase A)
- MEDAG (mesenteric estrogen dependent adipogenesis)
- HSPB6 (heat shock protein family B (small) member 6)
- SLC5A5 (solute carrier family 5 member 5)
- ABCC4 (ATP binding cassette subfamily C member 4 (PEL blood group))
- SGK1 (serum/glucocorticoid regulated kinase 1)
- SERPINB13 (serpin family B member 13)
- ENO2 (enolase 2)
- PLXNB2 (plexin B2)
- GAB4 (GRB2 associated binding protein family member 4)
- SCARA5 (scavenger receptor class A member 5)
- CEP170B (centrosomal protein 170B)
- SHFL (shiftless antiviral inhibitor of ribosomal frameshifting)
- CDC37 (cell division cycle 37, HSP90 cochaperone)
- DNASE1L1 (deoxyribonuclease 1 like 1)
- PIDD1 (p53-induced death domain protein 1)
- CTPS1 (CTP synthase 1)
- APCDD1 (APC down-regulated 1)
- GDI1 (GDP dissociation inhibitor 1)
- C1S (complement C1s)
- RAB37 (RAB37, member RAS oncogene family)
- GAB2 (GRB2 associated binding protein 2)
- LYAR (Ly1 antibody reactive)
- CNN3 (calponin 3)
- NME1 (NME/NM23 nucleoside diphosphate kinase 1)
- ARSA (arylsulfatase A)

Study: PMC9763427
